# IRF2 (interferon regulatory factor 2)

Organism: Homo sapiens
Source: ChEA3 tissue library, prostate
Content: genes co-expressed with the factor in samples of this tissue

Co-expressed genes (300):
INPP1, TACSTD2, PHF11, APOL1, MUC20, WFDC2, RASSF5, SNX9, RTP4, HLA-E, MXD1, ACVR1, DHRS3, PELI1, ARHGEF3, IFNGR1, IFNGR2, FOXQ1, ETV6, PSTPIP2, IL7, UBD, RNF149, CEACAM1, EPAS1,
LIPH, GRHL1, IL2RG, MYO5B, VILL, SESTD1, MYZAP, FBXO32, RARB, SMAD3, HES1, NR1D1, CD40, SAT1, RARRES1, C3orf52, PIM1, LPAR6, YPEL5, FRMD4B, NPR2, B3GNT7, TRAF3IP2, PDLIM4, NEURL3,
SLC25A28, IL1R2, NFE2L2, DUOXA1, RHOQ, TLR3, KRT23, STOM, RGCC, STING1, PRDM1, FBXL7, APOL3, TAB2, TNFAIP3, PIK3IP1, KRT15, ETS2, MMP7, CRYAB, HNMT, KLF5, ELF1, CXCL10, DEFB1,
TRAF1, BACH2, REV1, LYST, GBP2, KLF4, CDC50B, ZBTB7C, FHL2, ZSWIM6, IFI16, VGLL1, LGALS3, CLIC6, BTN3A1, RUNX2, STAT5A, SAMD9L, SGPP2, ELF3, GAREM1, BHLHE40, DHRS9, MACC1, GGT6,
EYA2, ITSN2, PDE4B, CASP4, PLAAT4, CX3CL1, CCDC146, FAS, VANGL2, SLC9A9, SCGB1A1, SLC9C1, OFD1, NRP2, NPAS2, NECTIN4, SYNJ2, IFIH1, TMEM43, CEACAM5, AFTPH, STX18, USP53, PNRC1, BACE2,
ADAMTS9, KRTAP3-1, AKR1C1, GAB1, LHFPL2, CEACAM6, SERPINB1, NLGN4Y, TLR1, DUOX1, PID1, CD59, KLF3, AMPD3, EVA1C, HECA, SLC20A2, CXCL17, APOL2, FGFR2, CAPN8, CYP27A1, ZFP36L2, GABRE, TEAD3,
NCCRP1, ADGRF1, KLF7, TPM4, CLK4, AKIRIN2, APOL6, NTN4, SP110, KPNA7, GCSAM, ECM1, MAP3K8, TGIF1, TRAF3IP3, LMO2, HLA-B, DAPP1, IRAK2, LYPD6B, MAST4, GALNT5, PSMB9, CCL2, ZFP36L1,
CAB39, ARAP2, PPP1R15A, ZNF750, ANXA1, MUC4, DUOX2, EDN1, SOX7, MTUS1, UBA7, GRAMD2B, RASA2, RP11-314N13.10, AUTS2, SCGB3A1, LAYN, WDR48, PARP14, EPHX3, KANK1, SLC14A1, SERPINB3, LRRC4, PAPOLG,
CWC25, MPZL2, PSMB8, NMI, BCL2, SGMS2, ARHGAP26, TTC9, YTHDC1, BCL11A, LURAP1L, TANK, SH3YL1, VSIG2, NAV2, GABRP, CXCL11, VNN1, TMPRSS4, GLUL, PLSCR1, TAP1, TENT5A, TLR2, TM4SF1,
VWA5A, HIVEP2, SP140L, ABI1, CIRSR, CYP4F12, KDM7A, RHBDD1, CTSO, IKZF2, GBP3, ATP2B4, RESF1, BTN3A3, CD55, ITGB8, TRIM29, LGALS8, AC010733.5, MTSS1, STAT6, SDCBP2, MAP3K1, SOS1, INPP5D,
SP100, QPCT, STX11, GABRR2, HBP1, HSPB8, JAK1, RBMS1, ARHGAP21, GPRC5A, ZFP3, NFKB1, EGR4, SLC40A1, CASP1, LMO7, RBPMS, NCOA3, LRRC1, ELK3, PPP4R4, EVX2, HNRNPDL, GRHL3, HLA-DRA,
TMBIM1, HAPLN3, SMCO2, A4GALT, GSAP, KRT13, DTX4, TIMP1, BIRC3, PHF1, CLDN1, TNFRSF21, SERTAD2, CREBRF, CREB5, HLA-A, POLB, ANKRD36C, N4BP1, PLIN2, LY75, HSPA6, CLIC5, ACHE, GRB7
